GO term: sister chromatid cohesion
Species: Macaca mulatta
Database: Gene Ontology annotations
Description: The cell cycle process in which the sister chromatids of a replicated chromosome become tethered to each other.
Identifier: GO:0007062
Synonyms: cohesion-mediated DNA tethering
Parent terms: is a cell cycle process; is a chromosome organization
Child terms with annotated genes: mitotic sister chromatid cohesion (18); establishment of sister chromatid cohesion (4); maintenance of sister chromatid cohesion (4); meiotic sister chromatid cohesion (15); centromeric sister chromatid cohesion (10)
Aspect: biological process
Evidence codes: IBA biological aspect of ancestor; IEA electronic annotation

Genes annotated directly (2):
- STAG1 (STAG1 cohesin complex component): involved in, IBA; IEA
- RAD21L1 (RAD21 cohesin complex component like 1): involved in, IBA; IEA

Genes annotated directly: involved in, IEA (8):
DDX11, KIF22, FBXW7, MCMBP, MRE11, SMC3, PHB2, REC8

Genes annotated directly: involved in, IEA; IBA (5):
SMC1B, SMC1A, STAG2, STAG3, RAD21

Further genes annotated to more specific terms (28):
F6PNW7, NAA50, ESCO1, PPP2R5C, PDS5B, DSCC1, HORMAD1, CDCA5, POGZ, HASPIN, SGO1, NIPBL, CITED1, CHTF8, MAU2, ACSL6, GTF2B, PDS5A, HORMAD2, PPP2R1A, PPP2R1B, BUB1, BOD1, SGO2, PPP2R5D,
BUB1B, RB1, ESCO2
